# Temperament

Organism: Homo sapiens
Source: Enrichr library PhenGenI Association 2021
Set type: genes mapped to variants associated with a trait
Resource: https://www.ncbi.nlm.nih.gov/gap/phegeni

Genes (26):
STMN1P2, PTPRD, LINC01164, CIBAR1-DT, MSRB3, MIS18A, CSMD3, FBN2, LINC02906, CADM2, APBA2, ADGRL2, NRXN1, CDRT15P1, EEF1A1P37, EGR2, MIR548H3, NRBF2, LINC00159, CADM2-AS2, HNRNPA1P47, TG, TCERG1L, SLA, AHCYP5,
SERF1AP1
